Disease: Seckel syndrome 4
Species: Homo sapiens
Database: Alliance of Genome Resources disease annotations
Description: A Seckel syndrome that has material basis in homozygous mutation in the CENPJ gene on chromosome 13q12.
Identifier: DOID:0070010
Synonyms: SCKL4
Parent terms: is a Seckel syndrome; is a intellectual disability; is a microcephaly; is a Fetal Growth Retardation; is a Dwarfism
Evidence codes: IAGP association of genotype and phenotype

Associated genes (1):
- CPAP (centrosome assembly and centriole elongation protein): implicated, IAGP PMID:20522431; IAGP
